Organism: Homo sapiens
Source: miEAA, miRTarBase mature

microRNAs (2):
- hsa-miR-222-3p
- hsa-miR-484

microRNA set: MGAT4B
